Regulation of Ferroptosis (GO:0110075)
Homo sapiens, Enrichr library GO Biological Process 2026

Set type: genes annotated to a Gene Ontology biological process
Resource: http://www.geneontology.org/

Genes (31):
- SMURF2 (SMAD specific E3 ubiquitin protein ligase 2)
- LGALS13 (galectin 13)
- DHCR7 (7-dehydrocholesterol reductase)
- EGLN3 (egl-9 family hypoxia inducible factor 3)
- PRKCB (protein kinase C beta)
- ALDH7A1 (aldehyde dehydrogenase 7 family member A1)
- CAMK2A (calcium/calmodulin dependent protein kinase II alpha)
- PSAT1 (phosphoserine aminotransferase 1)
- LAMP2 (lysosome associated membrane protein 2)
- ACLY (ATP citrate lyase)
- TMEM164 (transmembrane protein 164)
- NQO1 (NAD(P)H quinone dehydrogenase 1)
- ADGRG1 (adhesion G protein-coupled receptor G1)
- GSTP1 (glutathione S-transferase pi 1)
- PRKAA1 (protein kinase AMP-activated catalytic subunit alpha 1)
- AIFM2 (AIF family member 2, ferroptosis suppressor)
- SLC25A1 (solute carrier family 25 member 1)
- GPX4 (glutathione peroxidase 4)
- SLC7A11 (solute carrier family 7 member 11)
- ACSL4 (acyl-CoA synthetase long chain family member 4)
- PCK2 (phosphoenolpyruvate carboxykinase 2, mitochondrial)
- KAT2B (lysine acetyltransferase 2B)
- NFE2L2 (NFE2 like bZIP transcription factor 2)
- FOXA2 (forkhead box A2)
- HSPA8 (heat shock protein family A (Hsp70) member 8)
- FTH1 (ferritin heavy chain 1)
- SQSTM1 (sequestosome 1)
- HMOX1 (heme oxygenase 1)
- HDAC3 (histone deacetylase 3)
- SC5D (sterol-C5-desaturase)
- SLC39A7 (solute carrier family 39 member 7)
